11298554-Table1
Homo sapiens, Harmonizome dataset GeneSigDB Published Gene Signatures

Study: PMID:11298554
Link: http://genesigdb.org/genesigdb/signaturedetail.jsp?signatureId=11298554-Table1
Set type: PubMedID
Association: gene-PubMedID associations by PubMedID of publication reporting gene signature
Measurement: association by data aggregation

Genes (19):
- ANXA5 (annexin A5)
- CCL19 (C-C motif chemokine ligand 19)
- CCL20 (C-C motif chemokine ligand 20)
- CCL21 (C-C motif chemokine ligand 21)
- CCL22 (C-C motif chemokine ligand 22)
- CCL4 (C-C motif chemokine ligand 4)
- CCR7 (C-C motif chemokine receptor 7)
- CD2 (CD2 molecule)
- CFLAR (CASP8 and FADD like apoptosis regulator)
- CXCL13 (C-X-C motif chemokine ligand 13)
- IFNGR1 (interferon gamma receptor 1)
- IL13RA1 (interleukin 13 receptor subunit alpha 1)
- IL16 (interleukin 16)
- LTA (lymphotoxin alpha)
- NFKBIA (NFKB inhibitor alpha)
- PTPN6 (protein tyrosine phosphatase non-receptor type 6)
- PTPRC (protein tyrosine phosphatase receptor type C)
- SELL (selectin L)
- VCAM1 (vascular cell adhesion molecule 1)
